regulation of decapentaplegic signaling pathway (GO:0090097)
Drosophila melanogaster, FlyEnrichr library GO Biological Process 2018

Set type: genes annotated to a Gene Ontology biological process

Genes (11):
botv, cbt, Fs, hth, Irk2, lab, scaf, Snoo, spin, srw, ttv
